Organism: Homo sapiens
Source: miEAA, NPInter mature

microRNAs (16):
hsa-miR-3681-3p hsa-miR-22-3p hsa-miR-708-3p hsa-miR-3139 hsa-miR-28-3p hsa-miR-216a-3p hsa-miR-151b hsa-miR-1224-3p hsa-miR-10b-3p hsa-miR-151a-3p hsa-miR-10a-3p hsa-miR-143-3p hsa-miR-125b-5p hsa-miR-4319 hsa-miR-125a-3p hsa-miR-582-3p

microRNA set: RP11-20B24.4
